Organism: Homo sapiens
Source: DGIdb

Targets (4):
- BTK (Bruton tyrosine kinase): inhibitor; GuideToPharmacology
- FLT3 (fms related receptor tyrosine kinase 3): JAX-CKB
- IDH1 (isocitrate dehydrogenase (NADP(+)) 1): JAX-CKB
- TP53 (tumor protein p53): JAX-CKB

Compound: LUXEPTINIB
